Organism: Homo sapiens
Source: CellMarker 2.0
Tissue: Choroid
Condition: normal

Marker genes (1):
- CD34 (CD34 molecule): review (PMID 34280556)

Cell type: Hematopoietic stem cell, Choroid
Cell Ontology: CL:0000037
Papers: Exploring the choroidal vascular labyrinth and its molecular and structural roles in health and disease. Progress in retinal and eye research 2021 (PMID 34280556)
